Organism: Homo sapiens
Source: miEAA, miRPathDB GO Biological process mature

microRNAs (2):
- hsa-miR-1296-5p
- hsa-miR-205-5p

microRNA set: positive regulation of mRNA 3'-end processing
